GO term: spongiotrophoblast cell proliferation
Species: Homo sapiens
Database: Gene Ontology annotations
Description: The multiplication or reproduction of spongiotrophoblast cells, resulting in the expansion of the population in the spongiotrophoblast layer.
Identifier: GO:0060720
Parent terms: is a cell proliferation involved in embryonic placenta development; part of spongiotrophoblast layer developmental growth
Aspect: biological process
Evidence codes: IEA electronic annotation

Genes annotated directly (1):
- IGF2 (insulin like growth factor 2): involved in, IEA
